Ribosomal scanning and start codon recognition
Homo sapiens, Harmonizome dataset Reactome Pathways 2014

Link: http://www.reactome.org/PathwayBrowser/#/R-HSA-72702
Set type: pathway

Genes (55):
- EIF1AX (eukaryotic translation initiation factor 1A X-linked)
- EIF2S1 (eukaryotic translation initiation factor 2 subunit alpha)
- EIF2S2 (eukaryotic translation initiation factor 2 subunit beta)
- EIF2S3 (eukaryotic translation initiation factor 2 subunit gamma)
- EIF3A (eukaryotic translation initiation factor 3 subunit A)
- EIF3B (eukaryotic translation initiation factor 3 subunit B)
- EIF3C (eukaryotic translation initiation factor 3 subunit C)
- EIF3D (eukaryotic translation initiation factor 3 subunit D)
- EIF3E (eukaryotic translation initiation factor 3 subunit E)
- EIF3F (eukaryotic translation initiation factor 3 subunit F)
- EIF3G (eukaryotic translation initiation factor 3 subunit G)
- EIF3H (eukaryotic translation initiation factor 3 subunit H)
- EIF3I (eukaryotic translation initiation factor 3 subunit I)
- EIF3J (eukaryotic translation initiation factor 3 subunit J)
- EIF3K (eukaryotic translation initiation factor 3 subunit K)
- EIF4A1 (eukaryotic translation initiation factor 4A1)
- EIF4A2 (eukaryotic translation initiation factor 4A2)
- EIF4B (eukaryotic translation initiation factor 4B)
- EIF4E (eukaryotic translation initiation factor 4E)
- EIF4G1 (eukaryotic translation initiation factor 4 gamma 1)
- EIF4H (eukaryotic translation initiation factor 4H)
- EIF5 (eukaryotic translation initiation factor 5)
- FAU (FAU ubiquitin like and ribosomal protein S30 fusion)
- RPS10 (ribosomal protein S10)
- RPS11 (ribosomal protein S11)
- RPS12 (ribosomal protein S12)
- RPS13 (ribosomal protein S13)
- RPS14 (ribosomal protein S14)
- RPS15 (ribosomal protein S15)
- RPS15A (ribosomal protein S15a)
- RPS16 (ribosomal protein S16)
- RPS17 (ribosomal protein S17)
- RPS18 (ribosomal protein S18)
- RPS19 (ribosomal protein S19)
- RPS2 (ribosomal protein S2)
- RPS20 (ribosomal protein S20)
- RPS21 (ribosomal protein S21)
- RPS23 (ribosomal protein S23)
- RPS24 (ribosomal protein S24)
- RPS25 (ribosomal protein S25)
- RPS26 (ribosomal protein S26)
- RPS27 (ribosomal protein S27)
- RPS27A (ribosomal protein S27a)
- RPS28 (ribosomal protein S28)
- RPS29 (ribosomal protein S29)
- RPS3 (ribosomal protein S3)
- RPS3A (ribosomal protein S3A)
- RPS4X (ribosomal protein S4 X-linked)
- RPS4Y1 (ribosomal protein S4 Y-linked 1)
- RPS5 (ribosomal protein S5)
- RPS6 (ribosomal protein S6)
- RPS7 (ribosomal protein S7)
- RPS8 (ribosomal protein S8)
- RPS9 (ribosomal protein S9)
- RPSA (ribosomal protein SA)
